Transcription factor: MXD3 (MAX dimerization protein 3)
Species: Homo sapiens
Database: ChEA3 tissue library, prostate
Content: genes co-expressed with the factor in samples of this tissue

Co-expressed genes (300):
FAM110A, LSMEM2, RP11-692M12.5, CCDC34, SH2D7, RSPH9, GCC1, DND1, KB-1027C11.4, C17orf67, RP11-542C16.2, RP11-48B14.1, FAM133DP, RPSAP75, TREX2, HMGB1P5, YBX1P1, PTGDR2, DHRS7B, RP11-443I9.1, SLA2, RPL5P9, CD72, TMEM223, NDUFS6,
ALKBH4, CIMIP2A, GINS2, RPL12P12, CCDC107, COPS6, DNASE2, EIF2S2P2, RP11-54D18.4, DALRD3, RPL23AP57, CCDC74BP1, RP11-983G14.3, SHC1P2, FRG1FP, MNS1, DBIL5P, ST13P2, RP11-290O12.1, HMGB1P1, PIPSL, SUPT4H1, EIF2S2P4, RP11-36C20.1, RPS8P10,
PPP1R27, RP11-345J4.5, RP11-356M20.2, B3GNT4, RPL13A, RMND5B, ST13P15, RPL12P42, CTU1, YWHAEP1, METRN, RAB13, RP11-130L8.3, CTC-484M2.1, ANKRD19P, GAGE1, GS1-309P15.4, RP11-315D16.2, CCDC174, RP11-10G12.2, SLC4A1APP1, STAG3L4, PHKG1, RPL21P122, SMC3,
RP4-785G19.2, SUN3, THOC2, PSMD10P2, SNRNP48, SPDYE7P, ZNF257, AC008686.1, MESD, MGC2752, RPF2, RP11-29H23.5, NR1I3, PRPF40A, CTD-2192J16.22, RPL13AP3, RP11-234N17.1, ING2, CABP7, FUZ, P2RY11, RPL13AP6, CNTD1, RWDD4P2, FIBP,
RPL5P12, SLC49A3, EIF5AL1, ECE2, HDDC2, DEGS2, QTGAL, HMGN1P38, RAD9A, SLC39A4, EPN3, UPF3AP3, FOXP3, JMJD8, STK16, C1orf35, SIX3, MEA1, BRICD5, AIPL1, AD000671.6, DGCR6, HSP90AA2P, NPB, SMDT1,
RPS26, ANAPC7, GPATCH1, RP11-734E19.1, RP11-791G16.4, SRPK2P1, RP11-1081M5.3, AC009950.1, MPV17L2, SLC5A2, MRGBP, RPL5P24, TIMM22, GP1BB, SNRNP35, HMGN2P3, MMP24, MTND4P30, ALKBH7, FDX2, DLEC1, GP5, NR2C2AP, RP11-23E10.4, GRK4,
RPL35A, TRMT2A, TIMM8B, SLC37A4, PECR, FIMP1, CTC-260F20.3, AC091492.2, MMAB, NPM1P4, PPP1R14D, DNAJC17, CWF19L2, RP11-3B12.4, RNASEK-C17orf49, BNIP3P1, RP11-701I24.1, GBP1P1, COA8, TM7SF2, DGAT1, FOXH1, NENF, POLD4, SHCBP1L,
ZNF385C, ZNF428, CTC-479C5.12, DNAJC30, ST13P3, B3GAT2, SIL1, EMILIN3, TIMM50, TIMM13, PTCD1, MRPS11, FAM221B, AC007192.4, OR7E14P, MIEN1, RP11-23F23.3, RP11-432F4.2, RP11-691N7.6, EXOSC9, DPP6, RP11-804M7.1, ZNF414, LYPD4, TYW2,
PGP, CSTL1, TEKT3, PIGM, POLR2L, GCDH, CT45A2, RP11-434D2.9, ZNF771, LIPT2, HAUS5, LIN7B, CENPK, RP1-296G17.3, RPSAP27, CCDC59, RPL23AP38, LL0XNC01-131B10.2, ARHGAP19-SLIT1, RPL13, RP11-354K4.1, RPL21P126, EME1, MIXL1, AFG3L2P1,
PURA, RP11-90O23.1, PTRH1, RPSAP69, BRD7P2, CHCHD5, RP11-561B11.2, DSN1, B3GALT4, ZNF526, RPL23AP31, MED15P9, SRP72, AC004953.1, IFT122, ENOX2, NTMT1, ANKRD16, SLC13A1, SLC25A48, POLR3K, MYL10, DNAJB12, NAP1L6P, BAIAP3,
TBCAP3, RP11-66N5.2, CCL15, MTND6P4, MGMT, RPL12P13, CH17-53B9.2, ARL14EP, FGFBP3, RP4-583P15.15, COX19, RP11-480O10.2, KHK, GS1-393G12.13, RP11-24B13.2, AL592183.1, GABBR2, CRLF2, UQCC3, RP11-820K3.2, MYOG, RP11-267J23.4, ESS2, U47924.6, PPM1N,
POC1A, TRAPPC5, RPL12P27, PAICSP1, ARID3A, DAQB-143M3.10, DDX46, STOML1, RPL12P19, POLR1G, PIGX, GASK1A, TMA16, GGTA2P, OR8B6P, RIOK1, PRMT7, ZFPM1, RP11-93O17.2, EIF5B, CISD3, CTC-454I21.3, RP11-615I16.1, SMARCE1P2, NMT1
